Set: negative regulation of centrosome duplication
Species: Homo sapiens
Database: Harmonizome dataset GO Biological Process Annotations 2023
Description: Any process that decreases the frequency, rate or extent of centrosome duplication. Centrosome duplication is the replication of a centrosome, a structure comprised of a pair of centrioles and peri-centriolar material from which a microtubule spindle apparatus is organized. (Gene Ontology, GO_0010826)
Link: http://amigo.geneontology.org/amigo/term/GO_0010826
Set type: biological process
Association: gene-biological process associations from curated gene annotations
Measurement: association by literature curation

Genes (11):
- CDK5RAP2 (CDK5 regulatory subunit associated protein 2)
- CCNF (cyclin F)
- CENATAC (centrosomal AT-AC splicing factor)
- SAXO6 (stabilizer of axonemal microtubules 6)
- TMEM67 (transmembrane protein 67)
- RBM14 (RNA binding motif protein 14)
- KAT2A (lysine acetyltransferase 2A)
- NPM1 (nucleophosmin 1)
- KAT2B (lysine acetyltransferase 2B)
- BRCA1 (BRCA1 DNA repair associated)
- TRIM37 (tripartite motif containing 37)
